GAD Gene-Disease Associations
Organism: Homo sapiens
Source: Harmonizome
Gene-disease associations curated from genetic association studies

## altered oatp-c transport activity
disease cluster belonging to disease group other (Genetic Association Database)
Genes: SLCO1B1

## naltrexone response in alcohol-dependent patients
disease cluster belonging to disease group chemdependency (Genetic Association Database)
Genes: OPRM1

## boutonneuse fever;
A spotted fever that has_material_basis_in Rickettsia conorii subsp conorii, which is transmitted_by dog tick (Rhipicephalus sanguineus). The infection has_symptom fever, has_symptom eschar (usually single), has_symptom regional adenopathy, has_symptom maculopapular rash on extremities. (Human Disease Ontology, DOID_14095)
Genes: IFNG, IL10, TNF

## increased chromosome aberrations and higher lung cancer risk
disease cluster belonging to disease group cancer (Genetic Association Database)
Genes: NAT1

## coronary heart disease.
An artery disease that is characterized by plaque building up along the inner walls of the arteries of the heart resulting in a narrowing of the arteries and a reduced blood supply to the cardiac muscles. (Human Disease Ontology, DOID_3393)
Genes: LPA

## adenoma; thyroid neoplasms
disease cluster belonging to disease group cancer (Genetic Association Database)
Genes: AIP

## arsenic poisoning; cardiovascular diseases
disease cluster belonging to disease group unknown (Genetic Association Database)
Genes: AS3MT, GSTO1, GSTO2, PON1, PON2

## chronic nonspherocytic anemia.
disease cluster belonging to disease group hematological (Genetic Association Database)
Genes: G6PD

## glucose tolerance; insulin; vascular disease
disease cluster belonging to disease group metabolic (Genetic Association Database)
Genes: NPY

## hematologic diseases; leukemia, myeloid, acute
disease cluster belonging to disease group cancer (Genetic Association Database)
Genes: IDH1, IDH2

## cardiovascular diseases; coronary artery disease; kidney failure, chronic; myocardial infarction
disease cluster belonging to disease group cardiovascular (Genetic Association Database)
Genes: IL6

## cushing syndrome; fractures, bone; spinal fractures
disease cluster belonging to disease group unknown (Genetic Association Database)
Genes: HSD11B1

## malarial anemia in ghanaian children
disease cluster belonging to disease group infection (Genetic Association Database)
Genes: FCGR2A

## exfoliation syndrome; glaucoma; hyperhomocysteinemia
disease cluster belonging to disease group vision (Genetic Association Database)
Genes: MTHFR

## blood coagulation disorders
Genes: F5

## otitis media; pneumococcal infection
disease cluster belonging to disease group infection (Genetic Association Database)
Genes: FCGR2A

## alzheimer's disease; psychoses
disease cluster belonging to disease group neurological (Genetic Association Database)
Genes: HTR2A, NRG1, SLC6A4

## burkitt lymphoma; precursor b-cell lymphoblastic leukemia-lymphoma
disease cluster belonging to disease group unknown (Genetic Association Database)
Genes: ERCC2, XRCC1

## arrhythmogenic right ventricular dysplasia; tachycardia, ventricular
disease cluster belonging to disease group cardiovascular (Genetic Association Database)
Genes: DSG2, DSP, PKP2

## soluble e-selectin levels
An e-selectin measurement is the quantification of e-selectin typically measured in serum. E-selectin is a cell adhesion molecule expressed only on endothelial cells activated by cytokines. Like other selectins, it plays an important part in inflammation. In humans. It is also used as a cancer biomarker. (Experimental Factor Ontology, EFO_0004575)
Genes: SELE

## insulin; diabetes, type 1
disease cluster belonging to disease group metabolic (Genetic Association Database)
Genes: HLA-DQB1, PLAU, SOCS3, TNF

## acute-phase reaction; tuberculosis; tuberculosis, pulmonary
disease cluster belonging to disease group infection (Genetic Association Database)
Genes: MBL2

## carcinoma; lung neoplasms; neoplasm of lung
disease cluster belonging to disease group cancer (Genetic Association Database)
Genes: GSTP1, TP53

## triglyceride levels
A triglyceride measurement is a quantification of triglycerides in some body fluid, used as a biomarker for cardiovascular disease. (Experimental Factor Ontology, EFO_0004530)
Genes: ACP1

## blast crisis; leukemia, myeloid, acute; myelodysplastic syndromes
disease cluster belonging to disease group cancer (Genetic Association Database)
Genes: NPM1

## lupus erythematosus; rheumatoid arthritis; sjogren's syndrome; tuberculosis
disease cluster belonging to disease group immune (Genetic Association Database)
Genes: TNF

## ruptured intracranial aneurysms
disease cluster belonging to disease group other (Genetic Association Database)
Genes: ACE

## serum leptin levels
disease cluster belonging to disease group other (Genetic Association Database)
Genes: POMC

## diabetes mellitus type ii; diabetes mellitus, type 2; hearing disorders; hearing problem
disease cluster belonging to disease group metabolic (Genetic Association Database)
Genes: FABP2

## insulin-resistance syndrome
disease cluster belonging to disease group metabolic (Genetic Association Database)
Genes: LPL

